GO term: response to lipid
Species: Aspergillus nidulans FGSC A4
Database: Gene Ontology annotations
Description: Any process that results in a change in state or activity of a cell or an organism (in terms of movement, secretion, enzyme production, gene expression, etc.) as a result of a lipid stimulus.
Identifier: GO:0033993
Parent terms: is a response to chemical
Child terms with annotated genes: response to fatty acid (1); cellular response to lipid (39); response to farnesol (38)
Aspect: biological process
Evidence codes: IEA electronic annotation

Genes annotated directly (1):
- flbD (protein flbD): involved in, IEA

Further genes annotated to more specific terms (39):
- aclA (protein aclA)
- alcA
- AN4259
- ANIA_00179 (oxidoreductase, short chain dehydrogenase/reductase family)
- ANIA_00240 (sedoheptulose-7-phosphate:D-glyceraldehyde-3-phosphate transaldolase TAL1)
- ANIA_00687 (spermidine synthase)
- ANIA_00747 (mitochondrial processing peptidase)
- ANIA_00797 (trifunctional histidinol dehydrogenase/phosphoribosyl-AMP cyclohydrolase/phosphoribosyl-ATP diphosphatase)
- ANIA_01037 (oleate delta-12 desaturase odeA)
- ANIA_01396 (glycerol-3-phosphate dehydrogenase GUT2)
- ANIA_02150 (proline--tRNA ligase)
- ANIA_02846 (protein gpxA)
- ANIA_04300 (putative NADH-ubiquinone oxidoreductase 21 kDa subunit)
- ANIA_04616 (protein ssz1)
- ANIA_05324 (protein dlpA)
- ANIA_05564 (phosphatidyl synthase)
- ANIA_05999 (carbamoyl-phosphate synthase (glutamine-hydrolyzing) CPA2)
- ANIA_07208 (uncharacterized protein)
- ANIA_07590 (SDR family oxidoreductase)
- ANIA_07594 (GFA family protein)
- ANIA_08021 (protein vmaA)
- ANIA_08273 (ubiquinol--cytochrome-c reductase subunit 2)
- ANIA_10518 (putative pathogenesis associated protein Cap20)
- ANIA_10594 (sorting nexin-3)
- aspA (septin aspA)
- cpcB (guanine nucleotide-binding protein subunit beta)
- cym1 (pitrilysin family metalloprotease cym1)
- ded1
- enoA
- fkbB
- gdhA
- hsp30
- hsp70 (molecular chaperone Hsp70)
- luA (3-isopropylmalate dehydratase LEU1)
- nap1 (histone chaperone NAP1)
- pkfC
- tpiA
- trpB (tryptophan synthase TRP5)
- ubaA (E1 ubiquitin-activating protein ubaA)
